Organism: Homo sapiens
Source: Harmonizome dataset DisGeNET Gene-Disease Associations
Set type: disease
Association: gene-disease associations curated from genetic association studies
Measurement: genetic association by data aggregation from genome-wide association and other genetic association studies

Genes (29):
GJD2, ADARB1, SMUG1, POU3F4, PDE6D, LRP2, SLC12A5, OFD1, TMEM216, TCTN3, PRKACA, SOX2, SIX6, NUP98, GLI3, KIAA0753, MAPK8, BDNF, KIF7, CPLANE1, SLC25A4, PLCG1, MAPK3, MCF2L, SMO,
GJA1, FAM149B1, TGFA, SLC25A6

Gene list: Hypothalamic Hamartomas
Link: https://www.disgenet.org/browser/0/1/0/C0342418
